PAX8 (paired box 8)
Homo sapiens, TFLink, small-scale evidence

Targets (15):
- DIO2 (iodothyronine deiodinase 2): inferred by curator [TRED]; PMID 17202159
- E2F1 (E2F transcription factor 1): inferred by curator [IntAct_via_DoRothEA, TRRUST]; PMID 21602887, 29087512, 24234451
- HHEX (hematopoietically expressed homeobox): inferred by curator [FANTOM4_via_DoRothEA]; PMID 15062550, 20211142
- SLC5A5 (solute carrier family 5 member 5): inferred by curator [TFe_via_DoRothEA, TRED, TRRUST]; PMID 22458515, 17614769, 14630715, 17202159, 29087512
- TPO (thyroid peroxidase): inferred by curator [TRED]; PMID 17202159
- TERT (telomerase reverse transcriptase): electrophoretic mobility shift assay, inferred by curator [HTRI, TFe_via_DoRothEA]; PMID 22458515, 22900683, 18632625
- THPO (thrombopoietin): inferred by curator [TRED]; PMID 17202159
- WT1 (WT1 transcription factor): inferred by curator [FANTOM4_via_DoRothEA, TFe_via_DoRothEA, TRED, TRRUST]; PMID 22458515, 20211142, 8861958, 15961562, 17202159, 29087512 and 1 more
- TSHR (thyroid stimulating hormone receptor): inferred by curator [TRRUST]; PMID 29087512, 17614769
- SLC3A1 (solute carrier family 3 member 1): inferred by curator [TRRUST]; PMID 29087512, 15673291
- NKX2-1 (NK2 homeobox 1): inferred by curator [TRED]; PMID 17202159
- NCAM1 (neural cell adhesion molecule 1): inferred by curator [ReMap, TRED, TRRUST]; PMID 17202159, 8071351, 29087512, 29126285
- TG (thyroglobulin): inferred by curator [KEGG_via_DoRothEA, TFe_via_DoRothEA, TRED, TRRUST]; PMID 22458515, 17614769, 27899662, 17202159, 29087512
- F2R (coagulation factor II thrombin receptor): electrophoretic mobility shift assay, inferred by curator [HTRI]; PMID 22900683, 18632625
- TP53 (tumor protein p53): inferred by curator [FANTOM4_via_DoRothEA, TRED, TRRUST]; PMID 17202159, 8521821, 29087512, 20211142
